GO term: NADP binding
Species: Macaca mulatta
Database: Gene Ontology annotations
Description: Binding to nicotinamide-adenine dinucleotide phosphate, a coenzyme involved in many redox and biosynthetic reactions; binding may be to either the oxidized form, NADP+, or the reduced form, NADPH.
Identifier: GO:0050661
Synonyms: nicotinamide adenine dinucleotide phosphate binding
Parent terms: is a adenyl nucleotide binding
Child terms with annotated genes: NADP+ binding (3); NADPH binding (12)
Aspect: molecular function
Evidence codes: IBA biological aspect of ancestor; IEA electronic annotation

Genes annotated directly (5):
- PGD (phosphogluconate dehydrogenase): enables, IEA; IBA
- NNT (nicotinamide nucleotide transhydrogenase): enables, IBA; IEA
- DPYD (dihydropyrimidine dehydrogenase): enables, IBA
- F6SNN4: enables, IBA; IEA
- DHFR (dihydrofolate reductase): enables, IEA; IBA

Genes annotated directly: enables, IEA (28):
- CRYM (crystallin mu)
- GSR (glutathione-disulfide reductase)
- POR (cytochrome p450 oxidoreductase)
- HIBADH (3-hydroxyisobutyrate dehydrogenase)
- HSD11B1 (hydroxysteroid 11-beta dehydrogenase 1)
- ME1 (malic enzyme 1)
- ME3 (malic enzyme 3)
- DHFR2 (dihydrofolate reductase 2)
- ERICH3 (glutamate rich 3)
- HSD17B1 (hydroxysteroid 17-beta dehydrogenase 1)
- ASPDH (aspartate dehydrogenase domain containing)
- H6PD (hexose-6-phosphate dehydrogenase/glucose 1-dehydrogenase)
- NOS1 (nitric oxide synthase 1)
- G6PD (glucose-6-phosphate dehydrogenase)
- GAPDH (glyceraldehyde-3-phosphate dehydrogenase)
- GLYR1 (glyoxylate reductase 1 homolog)
- NOS3 (nitric oxide synthase 3)
- FMO3 (flavin containing dimethylaniline monoxygenase 3)
- CRYZ (crystallin zeta)
- FMO2 (flavin containing dimethylaniline monoxygenase 2)
- CAT (catalase)
- FMO5 (flavin containing dimethylaniline monoxygenase 5)
- GAPDHS (glyceraldehyde-3-phosphate dehydrogenase, spermatogenic)
- HMGCR (3-hydroxy-3-methylglutaryl-CoA reductase)
- NDOR1 (NADPH dependent diflavin oxidoreductase 1)
- NOS2 (nitric oxide synthase 2)
- FMO1 (flavin containing dimethylaniline monoxygenase 1)
- FMO4 (flavin containing dimethylaniline monoxygenase 4)

Further genes annotated to more specific terms (11):
- CBR4 (carbonyl reductase 4)
- CYBB (cytochrome b-245 beta chain)
- DECR1 (2,4-dienoyl-CoA reductase 1)
- DUOX1 (dual oxidase 1)
- DUS2 (dihydrouridine synthase 2)
- GMDS (GDP-mannose 4,6-dehydratase)
- GRHPR (glyoxylate and hydroxypyruvate reductase)
- KCNAB1 (potassium voltage-gated channel subfamily A regulatory beta subunit 1)
- LBR (lamin B receptor)
- MTRR (5-methyltetrahydrofolate-homocysteine methyltransferase reductase)
- QDPR (quinoid dihydropteridine reductase)
